GO term: 2-oxoglutarate metabolic process
Species: Danio rerio
Database: Gene Ontology annotations
Description: The chemical reactions and pathways involving oxoglutarate, the dianion of 2-oxoglutaric acid. It is a key constituent of the TCA cycle and a key intermediate in amino-acid metabolism.
Identifier: GO:0006103
Synonyms: 2-ketoglutarate metabolic process; 2-ketoglutarate metabolism; 2-oxoglutarate metabolism; alpha-ketoglutarate metabolic process; alpha-ketoglutarate metabolism; alpha-oxoglutarate metabolic process
Parent terms: is a dicarboxylic acid metabolic process
Aspect: biological process
Evidence codes: IBA biological aspect of ancestor; IEA electronic annotation; ISS sequence or structural similarity

Genes annotated directly (2):
- gpt (glutamic--pyruvic transaminase): involved in, ISS
- kgd4 (alpha-ketoglutarate dehydrogenase subunit 4): involved in, IEA; IBA
